# lysophospholipase activity (GO:0004622)

Organism: Rattus norvegicus
Source: miEAA, GO Annotations indirect mature

microRNAs (1):
rno-miR-138-5p
